PD180622
Homo sapiens, Probes & Drugs

Targets (5):
- F10 (coagulation factor X): biochemical pActivity 4.57
- F2 (coagulation factor II, thrombin): biochemical pActivity 6.96
- PLAU (plasminogen activator, urokinase): biochemical pActivity 5.89
- PLG (plasminogen): biochemical pActivity 4.7
- ST14 (ST14 transmembrane serine protease matriptase): biochemical pActivity 6.67
